Organism: Rattus norvegicus
Source: Gene Ontology annotations
Aspect: biological process
Evidence codes: IEA electronic annotation; ISO sequence orthology

Genes annotated directly (3):
- Ssbl1 (small RNA binding exonuclease protection factor La like 1): involved in, ISO
- Ssb (small RNA binding exonuclease protection factor La): involved in, ISO
- Xpot (exportin for tRNA): involved in, IEA; ISO

GO term: tRNA export from nucleus
The directed movement of tRNA from the nucleus to the cytoplasm.
Identifier: GO:0006409
Synonyms: tRNA export from cell nucleus; tRNA export out of nucleus; tRNA transport from nucleus to cytoplasm; tRNA-nucleus export
Parent terms: is a RNA export from nucleus; is a tRNA transport
Child terms with annotated genes: tRNA re-export from nucleus (1)
